interstitial lung disease 2
Homo sapiens, GenCC gene-disease validity submissions

Identifier: MONDO:0800497

Genes (2):
- MUC5B (mucin 5B, oligomeric mucus/gel-forming): limited (autosomal dominant, PanelApp Australia) PMID:21506741 PMID:21506748
- SFTPA2 (surfactant protein A2): definitive (autosomal dominant, ClinGen) PMID:19100526 PMID:20466729; strong (autosomal dominant, PanelApp Australia) PMID:19100526 PMID:32602668
